# BL8106 (AHDC1)

Organism: Homo sapiens
Source: Harmonizome dataset NURSA Protein Complexes
Set type: protein complex
Association: protein-protein complex associations by identification of protein in complex recovered using IP-MS
Measurement: protein complex by immuno-precipitation followed by mass spectrometry

Genes (468):
RPL18, KDM1A, RFC5, LYAR, TUBGCP2, RAD50, TOP2B, EEF1A2, XPO1, MOB1A, ACTB, ANXA2, RPL6, SOX4, RPL13A, EFTUD2, HP1BP3, ZC3H14, SRP68, NOLC1, CNOT12, DCD, CDC5L, RPL8, CTNND1,
MAP2K2, DSG1, TUBA4A, SET, HLTF, LRRC40, DHX9, YWHAB, ARID2, ILF3, CCT2, CHERP, MRGPRX4, NUP153, TUBG2, ARHGEF5, SEPTIN7, PDHX, EML3, RBM14, E2F7, RPL10, ARID1B, PDS5A, RPS27A,
HNRNPR, VIRMA, VIM, TUBB3, NAT10, PKP2, IQGAP1, SMARCC1, ZC3HAV1, NR2C2, POLR1G, ENO1, H1-10, SCAI, EEF2, FANCI, RPS2, GTF2IRD2B, EXOSC10, PABPC1, MKI67, MAP3K12, PGAM5, SMC3, CCAR1,
GCFC2, KPNB1, BEND3, DDX3X, GCN1, SYT4, DNMBP, IQSEC2, BAG2, GAPVD1, PARP1, CLTCL1, ANLN, MTCL1, SFR1, DDX50, RFC1, PIAS2, RPS8, TKT, ALYREF, YLPM1, POLR1A, HNRNPH3, CSTA,
SCYL2, EIF3G, DIDO1, TRIM28, RPL15, TCOF1, RPL7, SAMD1, GTF3C1, FEN1, TUBB4B, RXRB, DDX39A, POLR1C, RBM4, CEP170B, SCAF11, SLTM, IDH3A, SNRPB2, RPS4X, VAT1, SNRNP200, POLR1E, ZC2HC1A,
RPS9, SMARCA2, RPL13, TTF2, RRM2, RXRA, DDX51, PCBP2, USP15, MARK2, DDX17, RBM15, RSBN1L, CTTN, FUBP3, EIF4G1, PRPF8, PPP1CC, ARFGAP3, RFC3, SYDE1, NUP43, WDR5, LDHA, BRD7,
PATL1, ACTC1, NDRG1, DDB1, HNRNPU, CBX3, MYH9, PUM1, PDCD6IP, NUP155, TRIP12, TUBA3E, SEPTIN9, HNRNPAB, NUP93, AHCTF1, PDXDC1, YWHAE, RAN, RRN3, RFC4, GATAD2A, EIF4A3, CNOT1, PDIA4,
EXOSC6, H1-1, FYTTD1, XRCC6, SYNE1, DDX21, RFC2, IPO7, PCF11, CLASP1, DDX5, PABPC4, PNN, HNRNPM, TOP2A, EEF1A1, PTBP1, RPL18A, NUCLEOLIN, HELLS, NOL11, NELFB, PDCD6, GTPBP4, LYZ,
RPL7A, CSNK1D, CPSF6, RBMXL1, FREM1, CNOT7, TOP1, YKT6, POLDIP3, ILF2, KIF14, HNRNPC, MTA2, RBBP4, JPT2, ARHGEF2, KIF23, FUBP1, ALDH18A1, SF3B2, INTS1, TPI1, TAF6, HSPA5, AHDC1,
PHF8, KIF11, SF3B3, ACTL6A, TUBGCP3, RBM10, DNM2, SMARCA1, BZW1, TIGD1, NSD3, SMARCA4, ARID1A, GTF3C2, PSMA5, WRNIP1, AKAP8L, GATAD2B, DDIT4, ZFR, ZNF148, TBC1D15, HNRNPA2B1, INF2, H1-3,
MATR3, PKP3, CAPG, SEC16A, TTK, TNPO1, MED27, DNAJA1, RACGAP1, SMARCB1, LACRT, DDX52, RPL19, TSR1, ATXN2, CLP1, NACA, MAGED2, MAP2K1, TMPO, KIFC1, RFXAP, CDC42EP4, LAS1L, C4B,
PBRM1, FBLL1, VPS52, RRP12, AP2B1, PDCD11, EIF5B, DIAPH3, CHD3, CDK9, TFPT, HEATR5A, TAF10, SNRPA1, HSP90B1, RPLP0, RPL17P39, PYCR1, NOP58, QSER1, RPS6, NUP160, RPL21, DHX15, NR2F6,
SYNCRIP, HSP90AA1, SCRIB, NUP85, TOP1MT, EIF3CL, NIBAN2, EWSR1, GNL3L, WAPL, RPS7, EXOSC7, RPS3, RAVER1, ERC1, LMNB1, SCAF4, EIF2S1, HNRNPK, COPG1, NELFA, S100A9, WIZ, DLAT, ANXA1,
NOP56, PCBP1, UBA1, CHD4, IGFBP3, HNRNPH2, EEF1D, RBM25, EIF4A1, MYBBP1A, RIF1, COPG2, CBX1, RUVBL1, TRIM29, CNOT3, FASN, EIF4A2, LCN1, HCFC1, USO1, LPP, CUL4A, HSPA9, ORC2,
HNRNPF, ACTR5, RPL11, UBE2M, KHDRBS1, WFDC1, ZNF384, CNOT10, HNRNPA1, RPS3A, MTA1, EXOSC8, CSE1L, SPHK1, API5, HSPA1B, PAK1IP1, RBBP5, OPTN, SCARB1, DDX41, GTSE1, PTBP3, EPRS1, PACS1,
XRCC5, RBM4B, WNK1, RPL14, SMARCC2, RPL3, PRPF40A, PWP2, CKAP5, TUBA1B, AIP, GLYR1, CNOT2, VPS50, SCAF8, SRSF7, MTREX, RPS4Y1, DSP, TBL3, RANGAP1, RPL4, OCRL, EBNA1BP2, RASGRF1,
HDAC1, U2AF1, NPM1, AHSA1, U2SURP, ELAVL1, EIF3D, NUDC, TARDBP, FLG, PRDX1, RCN1, PRPF19, RFX5, TFG, SYMPK, TANC1, MYH10, AP3S1, SMARCE1, RPL18P4, YBX1, LMNA, TTN, HSPA1L,
IPO9, HSPB1, HRNR, DDX3Y, RPL10A, TUBB, RIN1, CNOT9, YWHAG, PHGDH, PRDX2, ATG3, WDR36, CNOT11, PNO1, EEF1B2P3, ALDOA, ARFGAP2, HSPBP1, PGK1, RUVBL2, GAPDH, RBM39, TRIP13, HSPA8,
MAP7, SFN, IRX4, BRIX1, FIP1L1, PRDX6, HSP90AB1, CLINT1, MAP2K7, MAD1L1, STAT3, SF3B1, RPSA, DDX46, SFPQ, NUMA1, GTF2I, CLASP2
